# Apnea

Organism: Homo sapiens
Source: Comparative Toxicogenomics Database

Marker or mechanism genes (2):
- BCHE (butyrylcholinesterase): PMID 1058931, 12392308, 12881446, 15826794, 1734774
- SLC6A5 (solute carrier family 6 member 5): PMID 25480793

Therapeutic target genes (2):
- BCHE (butyrylcholinesterase): PMID 1058931, 12392308, 12881446, 15826794, 1734774
- HTR1A (5-hydroxytryptamine receptor 1A): PMID 10640309

Identifier: MESH:D001049
